# arrhythmogenic right ventricular dysplasia 1

Organism: Homo sapiens
Source: GenCC gene-disease validity submissions

Genes (1):
- TGFB3 (transforming growth factor beta 3): limited (autosomal dominant, Ambry Genetics)

Identifier: MONDO:0007152
